# positive regulation of uterine smooth muscle contraction

Organism: Gallus gallus
Source: Gene Ontology annotations
Aspect: biological process
Evidence codes: IEA electronic annotation

Any process that increases the frequency, rate or extent of uterine smooth muscle contraction.

Genes annotated directly (2):
- GPER1 (G protein-coupled estrogen receptor 1): involved in, IEA
- OXTR (oxytocin receptor): involved in, IEA

Identifier: GO:0070474
Synonyms: positive regulation of myometrial contraction; positive regulation of myometrial smooth muscle contraction; positive regulation of myometrium contraction; up regulation of uterine smooth muscle contraction; up-regulation of uterine smooth muscle contraction; upregulation of uterine smooth muscle contraction
Parent terms: is a positive regulation of smooth muscle contraction; is a regulation of uterine smooth muscle contraction
Regulates: positively regulates uterine smooth muscle contraction
